Organism: Bos taurus
Source: Gene Ontology annotations
Aspect: molecular function
Evidence codes: IEA electronic annotation

Genes annotated directly (1):
- SLC11A1 (solute carrier family 11 member 1): enables, IEA

Further genes annotated to more specific terms (40):
- SLC30A1 (solute carrier family 30 member 1)
- SLC39A5 (solute carrier family 39 member 5)
- LOC523756 (solute carrier family 25, member 37)
- SLC30A8 (solute carrier family 30 member 8)
- SLC39A14 (solute carrier family 39 member 14)
- ATP7A (ATPase copper transporting alpha)
- SLC31A1 (solute carrier family 31 member 1)
- SLC11A2 (solute carrier family 11 member 2)
- SLC30A2 (solute carrier family 30 member 2)
- SLC30A5 (solute carrier family 30 member 5)
- SLC30A10 (solute carrier family 30 member 10)
- SLC31A2 (solute carrier family 31 member 2)
- SLC40A1 (solute carrier family 40 member 1)
- SLC39A12 (solute carrier family 39 member 12)
- LOC112441543 (natural resistance-associated macrophage protein 2-like)
- SLC46A3 (solute carrier family 46 member 3)
- TRPM2 (transient receptor potential cation channel subfamily M member 2)
- SLC30A3 (solute carrier family 30 member 3)
- SLC25A28 (solute carrier family 25 member 28)
- MCOLN2 (mucolipin TRP cation channel 2)
- ATP7B (ATPase copper transporting beta)
- SLC30A9 (solute carrier family 30 member 9)
- SLC39A1 (solute carrier family 39 member 1)
- SLC30A6 (solute carrier family 30 member 6)
- SLC30A4 (solute carrier family 30 member 4)
- E1B7M3
- SLC39A6 (solute carrier family 39 member 6)
- SLC39A7 (solute carrier family 39 member 7)
- SLC39A13 (solute carrier family 39 member 13)
- TRPM7 (transient receptor potential cation channel subfamily M member 7)
- SLC39A4 (solute carrier family 39 member 4)
- MCOLN1 (mucolipin TRP cation channel 1)
- SLC30A7 (solute carrier family 30 member 7)
- SLC39A2 (solute carrier family 39 member 2)
- TMEM165 (transmembrane protein 165)
- SLC39A11 (solute carrier family 39 member 11)
- SLC39A8 (solute carrier family 39 member 8)
- SLC39A9 (solute carrier family 39 member 9)
- ATP2C1 (ATPase secretory pathway Ca2+ transporting 1)
- SLC39A3 (solute carrier family 39 member 3)

GO term: transition metal ion transmembrane transporter activity
Enables the transfer of transition metal ions from one side of a membrane to the other. A transition metal is an element whose atom has an incomplete d-subshell of extranuclear electrons, or which gives rise to a cation or cations with an incomplete d-subshell. Transition metals often have more than one valency state. Biologically relevant transition metals include vanadium, manganese, iron, copper, cobalt, nickel, molybdenum and silver.
Identifier: GO:0046915
Parent terms: is a metal ion transmembrane transporter activity
Child terms with annotated genes: copper ion transmembrane transporter activity (6); iron ion transmembrane transporter activity (10); manganese ion transmembrane transporter activity (8); zinc ion transmembrane transporter activity (25); silver ion transmembrane transporter activity (1); cadmium ion transmembrane transporter activity (2); cobalt ion transmembrane transporter activity (2); nickel cation transmembrane transporter activity (2)
